# NEOSTIGMINE BROMIDE

Organism: Homo sapiens
Source: DGIdb

Targets (5):
- CYP1A2 (cytochrome P450 family 1 subfamily A member 2): DTC
- CYP2C19 (cytochrome P450 family 2 subfamily C member 19): DTC
- CYP2C9 (cytochrome P450 family 2 subfamily C member 9): DTC
- CYP2D6 (cytochrome P450 family 2 subfamily D member 6 (gene/pseudogene)): DTC
- CYP3A4 (cytochrome P450 family 3 subfamily A member 4): DTC
